abnormal double-positive T cell morphology
Mus musculus, Mouse Genome Informatics, Mammalian Phenotype annotations of single-gene genotypes

any anomaly of the subset of T cells found in the thymus that express both CD4 and CD8

Identifier: MP:0002408
Synonyms: abnormal double positive T cell morphology; CD4+CD8+ T cell abnormalities; double-positive T cell abnormalities; double-positive T-cell abnormalities
Parent terms: is a abnormal T cell differentiation; is a abnormal alpha-beta T cell morphology
Child terms with annotated genes: increased double-positive T cell number (30); decreased double-positive T cell number (110)

Genes whose perturbation gives this phenotype (20):
- Cd3e (CD3 antigen, epsilon polypeptide): Cd3e<tm1.1Geno>/Cd3e<tm1.1Geno> PMID:23267019
- Cd4 (CD4 antigen): Cd4<sesh>/Cd4<sesh>; Cd4<maat>/Cd4<maat>
- Cd5l (CD5 antigen-like): Cd5l<tm1Nto>/Cd5l<tm1Nto> PMID:9892623
- Cd8a (CD8 subunit alpha): Cd8a<tm1Asin>/Cd8a<tm1Asin> PMID:17082573
- E2f1 (E2F transcription factor 1): E2f1<tm1Meg>/E2f1<tm1Meg> PMID:8653790; E2f1<tm1Meg>/E2f1<tm1Meg> PMID:15470032
- Gata3 (GATA binding protein 3): Gata3<tm2Jeng>/Gata3<tm2Jeng> PMID:19934022
- Id3 (inhibitor of DNA binding 3): Id3<tm1Cmu>/Id3<tm1Cmu> PMID:10661402
- Lcp2 (lymphocyte cytosolic protein 2): Lcp2<twm>/Lcp2<twm>
- Mcl1 (myeloid cell leukemia sequence 1): Mcl1<tm1Yen>/Mcl1<tm1Yen> PMID:19234191
- Ptcra (pre T cell antigen receptor alpha): Ptcra<tm1Vbo>/Ptcra<tm1Vbo> PMID:17555992
- Ptpn22 (protein tyrosine phosphatase, non-receptor type 22 (lymphoid)): Ptpn22<tm2Achn>/Ptpn22<tm2Achn> PMID:19299707
- Ptprc (protein tyrosine phosphatase receptor type C): Ptprc<loc>/Ptprc<loc>; Ptprc<tm1Weis>/Ptprc<tm1Weis> PMID:19299707
- Rag1 (recombination activating 1): Rag1/Rag2<tm1Mnz>/Rag1/Rag2<tm1Mnz> PMID:15021880
- Rag2 (recombination activating gene 2): Rag1/Rag2<tm1Mnz>/Rag1/Rag2<tm1Mnz> PMID:15021880
- Rasgrp1 (RAS guanyl releasing protein 1): Rasgrp1<tm1Jstn>/Rasgrp1<tm1Jstn> PMID:24336796
- Runx3 (runt related transcription factor 3): Runx3<tm1Litt>/Runx3<tm1Litt> PMID:18776905
- Sla (src-like adaptor): Sla<tm1Weis>/Sla<tm1Weis> PMID:11567635
- Was (Wiskott-Aldrich syndrome): Was<tm1Sbs>/Was<tm1Sbs> PMID:17878299
- Zap70 (zeta-chain (TCR) associated protein kinase): Zap70<mrtle>/Zap70<rps> PMID:24164480; Zap70<mrtle>/Zap70<mrtle> PMID:24164480
- Zbtb7b (zinc finger and BTB domain containing 7B): Zbtb7b<tm1Litt>/Zbtb7b<tm1.2Litt> PMID:18776905

Further genes annotated to more specific terms (123):
- Kmt2e (lysine (K)-specific methyltransferase 2E)
- Ctla4 (cytotoxic T-lymphocyte-associated protein 4)
- Cd247 (CD247 antigen)
- Tcra-J (T cell receptor alpha, joining region)
- Pax1 (paired box 1)
- Nfatc1 (nuclear factor of activated T cells, cytoplasmic, calcineurin dependent 1)
- Bhlhe40 (basic helix-loop-helix family, member e40)
- Traf3ip3 (TRAF3 interacting protein 3)
- Traf3 (TNF receptor-associated factor 3)
- Cd7 (CD7 antigen)
- Mmp19 (matrix metallopeptidase 19)
- Ruvbl2 (RuvB-like AAA ATPase 2)
- Tle4 (transducin-like enhancer of split 4)
- Cd59a (CD59a antigen)
- Runx1 (runt related transcription factor 1)
- Ccnd3 (cyclin D3)
- Copa (coatomer protein complex subunit alpha)
- Nfkb2 (nuclear factor of kappa light polypeptide gene enhancer in B cells 2, p49/p100)
- Pla2g6 (phospholipase A2, group VI)
- Phf20 (PHD finger protein 20)
- Tpp2 (tripeptidyl peptidase II)
- Spi1 (Spi-1 proto-oncogene)
- Vav1 (vav guanine nucleotide exchange factor 1)
- Irf1 (interferon regulatory factor 1)
- Bcl10 (B cell leukemia/lymphoma 10)
- Sgpl1 (sphingosine phosphate lyase 1)
- Sit1 (suppression inducing transmembrane adaptor 1)
- Tcra (T cell receptor alpha chain)
- Msi2 (musashi RNA-binding protein 2)
- Zbtb1 (zinc finger and BTB domain containing 1)
- Il2rg (interleukin 2 receptor, gamma chain)
- Cd40lg (CD40 ligand)
- Klf13 (Kruppel-like transcription factor 13)
- Il2rb (interleukin 2 receptor, beta chain)
- Zeb1 (zinc finger E-box binding homeobox 1)
- Dsg3 (desmoglein 3)
- Ccr9 (C-C motif chemokine receptor 9)
- Htra2 (HtrA serine peptidase 2)
- Lck (lck proto-oncogene, Src family tyrosine kinase)
- Tcf12 (transcription factor 12)
- Rorc (RAR-related orphan receptor gamma)
- Prkdc (protein kinase, DNA activated, catalytic polypeptide)
- Cux1 (cut-like homeobox 1)
- Pnp (purine-nucleoside phosphorylase)
- Tnfsf12 (tumor necrosis factor (ligand) superfamily, member 12)
- Dclre1c (DNA cross-link repair 1C)
- Ciita (class II transactivator)
- Ets1 (Ets proto-oncogene 1, transcription factor)
- Tdp2 (tyrosyl-DNA phosphodiesterase 2)
- Aff1 (AF4/FMR2 family, member 1)
- Lig4 (ligase IV, DNA, ATP-dependent)
- Col10a1 (collagen, type X, alpha 1)
- Bcl11b (B cell leukemia/lymphoma 11B)
- Il6st (interleukin 6 signal transducer)
- Hax1 (HCLS1 associated X-1)
- Ctsd (cathepsin D)
- Pdia6 (protein disulfide isomerase associated 6)
- Sirt6 (sirtuin 6)
- Mirc14
- Ptpn2 (protein tyrosine phosphatase, non-receptor type 2)
- Tcf3 (transcription factor 3)
- Cyld (CYLD lysine 63 deubiquitinase)
- Nckap1l (NCK associated protein 1 like)
- Tsil (thymus specific insertion locus)
- Atm (ataxia telangiectasia mutated)
- Bmi1 (Bmi1 proto-oncogene, polycomb ring finger)
- Asah1 (N-acylsphingosine amidohydrolase 1)
- Mdm2 (MDM2 proto-oncogene)
- Rela (Rela proto-oncogene, NFKB subunit)
- Kitl (kit ligand)
- Ccr6 (C-C motif chemokine receptor 6)
- E2f4 (E2F transcription factor 4)
- Tcf7 (transcription factor 7, T cell specific)
- Foxn1 (forkhead box N1)
- Polg (polymerase (DNA directed), gamma)
- Fos (Fos proto-oncogene, AP-1 transcription factor subunit)
- Cdk6 (cyclin dependent kinase 6)
- Ctse (cathepsin E)
- Il2 (interleukin 2)
- Ikzf1 (IKAROS family zinc finger 1)
- Themis (thymocyte selection associated)
- Itpkb (inositol 1,4,5-trisphosphate 3-kinase B)
- Esr1 (estrogen receptor 1 (alpha))
- Cadm1 (cell adhesion molecule 1)
- Psme3 (proteaseome (prosome, macropain) activator subunit 3 (PA28 gamma, Ki))
- Il7r (interleukin 7 receptor)
- Cxcr4 (C-X-C motif chemokine receptor 4)
- Nfkbia (nuclear factor of kappa light polypeptide gene enhancer in B cells inhibitor, alpha)
- Ncaph2 (non-SMC condensin II complex, subunit H2)
- Bcl2 (B cell leukemia/lymphoma 2)
- Rhoh (ras homolog family member H)
- Lama2 (laminin, alpha 2)
- Hivep3 (human immunodeficiency virus type I enhancer binding protein 3)
- Nlk (nemo like kinase)
- Ewsr1 (Ewing sarcoma breakpoint region 1)
- Bcl2l11 (BCL2 like 11)
- Slc39a3 (solute carrier family 39 (zinc transporter), member 3)
- Cbfb (core binding factor beta)
- Cacnb4 (calcium channel, voltage-dependent, beta 4 subunit)
- Stk17b (serine/threonine kinase 17b (apoptosis-inducing))
- Foxp3 (forkhead box P3)
- Xrcc6 (X-ray repair cross complementing 6)
- Dnmt3b (DNA methyltransferase 3B)
- Lrrc8a (leucine rich repeat containing 8A VRAC subunit A)
- Cd5 (CD5 antigen)
- Mtor (mechanistic target of rapamycin kinase)
- Pole3 (polymerase (DNA directed), epsilon 3 (p17 subunit))
- Rnf8 (ring finger protein 8)
- Traf2 (TNF receptor-associated factor 2)
- Parl (presenilin associated, rhomboid-like)
- Tcrb (T cell receptor beta chain)
- Lat (linker for activation of T cells)
- Twsg1 (twisted gastrulation BMP signaling modulator 1)
- Arid5b (AT-rich interaction domain 5B)
- Dnajc11 (DnaJ heat shock protein family (Hsp40) member C11)
- St14 (suppression of tumorigenicity 14 (colon carcinoma))
- Cdkn2a (cyclin dependent kinase inhibitor 2A)
- Prkch (protein kinase C, eta)
- Cd79a (CD79A antigen (immunoglobulin-associated alpha))
- Nudcd3 (NudC domain containing 3)
- Igh (immunoglobulin heavy chain complex)
- Dck (deoxycytidine kinase)
- Sash3 (SAM and SH3 domain containing 3)
